PMC3091670__F2
Homo sapiens, Harmonizome dataset PFOCR Pathway Figure Associations 2024

Interferon signalling cascade (Pathway Figure Optical Character Recognition, )

Study: PMC3091670
Link: https://pfocr.wikipathways.org/figures/PMC3091670__F2.html
Set type: pathway
Association: protein-pathway associations extracted from figures in published literature
Measurement: association by literature curation

Genes (14):
STAT1, STAT2, TYK2, TAP2, IFIT1, OAS2, IRF1, MX1, PSMB8, NOS2, IRF9, IFITM1, MX2, IFIT3
